Regulation of Response to Stress (GO:0080134)
Homo sapiens, Enrichr library GO Biological Process 2026

Set type: genes annotated to a Gene Ontology biological process
Resource: http://www.geneontology.org/

Genes (18):
ADCY8 BMP10 CORO2B CRHBP CUL4A CUL4B DCAF11 DDB1 DYRK3 EIF4G1 HAPSTR1 IL10 MACROH2A1 MLC1 OPRM1 RBX1 SLC38A2 STOX1
